Organism: Homo sapiens
Source: Harmonizome dataset GeneSigDB Published Gene Signatures
Set type: PubMedID
Association: gene-PubMedID associations by PubMedID of publication reporting gene signature
Measurement: association by data aggregation

Genes (26):
- TFF1 (trefoil factor 1)
- CYP2B6 (cytochrome P450 family 2 subfamily B member 6)
- CKS2 (CDC28 protein kinase regulatory subunit 2)
- RRM2 (ribonucleotide reductase regulatory subunit M2)
- TOP2A (DNA topoisomerase II alpha)
- MELK (maternal embryonic leucine zipper kinase)
- TFF3 (trefoil factor 3)
- DTL (denticleless E3 ubiquitin protein ligase adapter)
- AGR2 (anterior gradient 2, protein disulphide isomerase family member)
- ZWINT (ZW10 interacting kinetochore protein)
- PCLAF (PCNA clamp associated factor)
- CENPU (centromere protein U)
- HMGB2 (high mobility group box 2)
- NUSAP1 (nucleolar and spindle associated protein 1)
- SERPINA3 (serpin family A member 3)
- SLC19A2 (solute carrier family 19 member 2)
- CDK1 (cyclin dependent kinase 1)
- IRS1 (insulin receptor substrate 1)
- PHLDA2 (pleckstrin homology like domain family A member 2)
- CCNB1 (cyclin B1)
- TPBG (trophoblast glycoprotein)
- MAPT (microtubule associated protein tau)
- STC2 (stanniocalcin 2)
- SLC39A6 (solute carrier family 39 member 6)
- MYB (MYB proto-oncogene, transcription factor)
- NEK2 (NIMA related kinase 2)

Gene set: 17885619-Table4a
Study: PMID:17885619
Link: http://genesigdb.org/genesigdb/signaturedetail.jsp?signatureId=17885619-Table4a
